cortical cytoskeleton
Mus musculus, Gene Ontology annotations

The portion of the cytoskeleton that lies just beneath the plasma membrane.

Identifier: GO:0030863
Parent terms: is a cytoskeleton; part of cell cortex
Child terms with annotated genes: cortical actin cytoskeleton (96); cortical microtubule cytoskeleton (5); cytoskeleton of presynaptic active zone (2)
Aspect: cellular component
Evidence codes: IBA biological aspect of ancestor; IDA direct assay; IEA electronic annotation; ISO sequence orthology; ISS sequence or structural similarity; TAS traceable author statement

Genes annotated directly (34):
- Inpp5d (inositol polyphosphate-5-phosphatase D): located in, ISO
- Mpp1 (membrane protein, palmitoylated): located in, IDA (part of erythrocyte) PMID:18723693
- Cttn (cortactin): located in, ISS; IEA; ISO
- Dlg4 (discs large MAGUK scaffold protein 4): located in, IEA; ISO
- Epb42 (erythrocyte membrane protein band 4.2): located in, IDA (part of erythrocyte) PMID:18723693
- Arpc5 (actin related protein 2/3 complex, subunit 5): is active in, IBA
- Epb41 (erythrocyte membrane protein band 4.1): is active in, IBA | located in, IDA (part of erythrocyte) PMID:18723693; ISO
- Tpm3 (tropomyosin 3, gamma): located in, IDA (part of osteoclast) PMID:16765662; IDA (part of oocyte; part of 1-cell stage embryo) PMID:9473354
- Sptb (spectrin beta, erythrocytic): located in, IDA (part of erythrocyte) PMID:18723693; IEA
- Epb41l2 (erythrocyte membrane protein band 4.1 like 2): is active in, IBA
- Tpm4 (tropomyosin 4): located in, IDA (part of osteoclast) PMID:16765662
- Sptbn1 (spectrin beta, non-erythrocytic 1): located in, IDA (part of erythrocyte) PMID:18723693
- Myh9 (myosin, heavy polypeptide 9, non-muscle): located in, IDA (part of cardiac muscle cell) PMID:12893741
- Dmtn (dematin actin binding protein): located in, IDA (part of erythrocyte) PMID:18723693
- Actb (actin, beta): located in, IDA (part of erythrocyte) PMID:18723693
- Sptan1 (spectrin alpha, non-erythrocytic 1): located in, IDA (part of erythrocyte) PMID:18723693
- Capza3 (capping actin protein of muscle Z-line subunit alpha 3): is active in, IBA | located in, IDA (part of erythrocyte) PMID:18723693
- Trpc4 (transient receptor potential cation channel, subfamily C, member 4): located in, IEA; ISO
- Arpc5l (actin related protein 2/3 complex, subunit 5-like): is active in, IBA
- Slc4a1 (solute carrier family 4 (anion exchanger), member 1): located in, IDA (part of erythrocyte) PMID:18723693; IEA; ISO
- Capzb (capping actin protein of muscle Z-line subunit beta): located in, IDA (part of erythrocyte) PMID:18723693
- Flna (filamin, alpha): located in, ISO
- Ank1 (ankyrin 1, erythroid): located in, IDA (part of erythrocyte) PMID:18723693
- Nos2 (nitric oxide synthase 2, inducible): located in, IDA PMID:12960352
- Actn1 (actinin, alpha 1): located in, TAS PMID:15841212
- Spta1 (spectrin alpha, erythrocytic 1): located in, IDA (part of erythrocyte) PMID:18723693
- Gypc (glycophorin C): is active in, IBA | located in, IDA (part of erythrocyte) PMID:18723693; IEA; ISO
- Sele (selectin, endothelial cell): located in, IEA; ISO
- Sptbn5 (spectrin beta, non-erythrocytic 5): located in, IDA (part of cochlear outer hair cell) PMID:18796539
- Tmod1 (tropomodulin 1): located in, IDA (part of erythrocyte) PMID:18723693
- Capza2 (capping actin protein of muscle Z-line subunit alpha 2): is active in, IBA | located in, IDA (part of erythrocyte) PMID:18723693; IEA
- Actn4 (actinin alpha 4): located in, IDA PMID:12960352
- Capza1 (capping actin protein of muscle Z-line subunit alpha 1): is active in, IBA | located in, IDA (part of erythrocyte) PMID:18723693; IEA
- Nsmf (NMDA receptor synaptonuclear signaling and neuronal migration factor): located in, ISS; ISO

Further genes annotated to more specific terms (93):
- Flot1 (flotillin 1)
- Samd14 (sterile alpha motif domain containing 14)
- Pjvk (pejvakin)
- Cfl1 (cofilin 1, non-muscle)
- Kncn (kinocilin)
- Nf2 (neurofibromin 2)
- Anln (anillin, actin binding protein)
- Mapre1 (microtubule-associated protein, RP/EB family, member 1)
- Eef1a1 (eukaryotic translation elongation factor 1 alpha 1)
- Hfe (homeostatic iron regulator)
- Myh2 (myosin, heavy polypeptide 2, skeletal muscle, adult)
- Trpv4 (transient receptor potential cation channel, subfamily V, member 4)
- Septin2 (septin 2)
- Cald1 (caldesmon 1)
- Calb1 (calbindin 1)
- Gsn (gelsolin)
- Dstn (destrin)
- Llgl2 (LLGL2 scribble cell polarity complex component)
- Cib2 (calcium and integrin binding family member 2)
- Shroom2 (shroom family member 2)
- Hip1 (huntingtin interacting protein 1)
- Dbnl (drebrin-like)
- Cdh2 (cadherin 2)
- Piezo1 (piezo-type mechanosensitive ion channel component 1)
- Pstpip1 (proline-serine-threonine phosphatase-interacting protein 1)
- Cobl (cordon-bleu WH2 repeat)
- Pls1 (plastin 1 (I-isoform))
- Cap1 (cyclase associated actin cytoskeleton regulatory protein 1)
- Llgl1 (LLGL1 scribble cell polarity complex component)
- Myo1a (myosin IA)
- Dlc1 (deleted in liver cancer 1)
- Shroom1 (shroom family member 1)
- Flot2 (flotillin 2)
- Actn2 (actinin alpha 2)
- Cotl1 (coactosin like F-actin binding protein 1)
- Pclo (piccolo (presynaptic cytomatrix protein))
- Clasp1 (CLIP associating protein 1)
- Clasp2 (CLIP associating protein 2)
- Pde4dip (phosphodiesterase 4D interacting protein (myomegalin))
- Rtkn (rhotekin)
- Tmc2 (transmembrane channel-like gene family 2)
- Pdlim2 (PDZ and LIM domain 2)
- Bsn (bassoon)
- Iqgap1 (IQ motif containing GTPase activating protein 1)
- Triobp (TRIO and F-actin binding protein)
- Utrn (utrophin)
- Myadm (myeloid-associated differentiation marker)
- Scnn1a (sodium channel, nonvoltage-gated 1 alpha)
- Myo1e (myosin IE)
- Piezo2 (piezo-type mechanosensitive ion channel component 2)
- Wdr1 (WD repeat domain 1)
- Hip1r (huntingtin interacting protein 1 related)
- Myo1f (myosin IF)
- Mtss2 (MTSS I-BAR domain containing 2)
- Gmfg (glia maturation factor, gamma)
- Actn3 (actinin alpha 3)
- Snx9 (sorting nexin 9)
- Gmfb (glia maturation factor, beta)
- Maea (macrophage erythroblast attacher)
- Myzap (myocardial zonula adherens protein)
- Numa1 (nuclear mitotic apparatus protein 1)
- Fchsd1 (FCH and double SH3 domains 1)
- Ppp1r9a (protein phosphatase 1, regulatory subunit 9A)
- Hcls1 (hematopoietic cell specific Lyn substrate 1)
- Cdh1 (cadherin 1)
- Actr2 (actin related protein 2)
- Rdx (radixin)
- Sptbn4 (spectrin beta, non-erythrocytic 4)
- Cldn5 (claudin 5)
- Prkcb (protein kinase C, beta)
- Ppp1r9b (protein phosphatase 1, regulatory subunit 9B)
- Rapgef3 (Rap guanine nucleotide exchange factor (GEF) 3)
- Wasl (WASP like actin nucleation promoting factor)
- Dbn1 (drebrin 1)
- Sptbn2 (spectrin beta, non-erythrocytic 2)
- Gys2 (glycogen synthase 2)
- Coro1a (coronin, actin binding protein 1A)
- Shroom4 (shroom family member 4)
- Myrip (myosin VIIA and Rab interacting protein)
- Calb2 (calbindin 2)
- Krt19 (keratin 19)
- Med28 (mediator complex subunit 28)
- Lasp1 (LIM and SH3 protein 1)
- Shroom3 (shroom family member 3)
- Akap13 (A kinase anchor protein 13)
- Pvalb (parvalbumin)
- Plekhh2 (pleckstrin homology, MyTH4 and FERM domain containing H2)
- Mlph (melanophilin)
- Vcl (vinculin)
- Misp (mitotic spindle positioning)
- Ocm (oncomodulin)
- Slc2a1 (solute carrier family 2 (facilitated glucose transporter), member 1)
- Lancl2 (LanC (bacterial lantibiotic synthetase component C)-like 2)
